# NCIH441

Organism: Homo sapiens
Source: Harmonizome dataset CCLE Cell Line Gene CNV Profiles
Set type: cell line
Association: gene-cell line associations by copy number variation of gene across cell lines
Measurement: copy number variation by microarray

High copy number (298):
GPX3, ZNF300P1, GM2A, CCDC69, TNIP1, ANXA6, CELSR1, CDPF1, TRMU, GTSE1, TTC38, PKDREJ, GTSE1-DT, PPARA, YTHDC1, ERBB3, TP53TG3D, MYO18A, PIPOX, GRAMD4, ADORA3, MIR4417, CERK, SERTAD2, LOC339807,
LGALSL, MIR4434, AFTPH, LINC00662, PPY2P, PYY2, NLK, TBC1D22A, MIR451B, MIR4732, MIR451A, MIR144, ERAL1, DHRS13, FLOT2, ISM1, ISM1-AS1, SPTLC3, RPL23A, TLCD1, SNORD42A, RAB34, SNORD4A, SNORD4B, SNORD42B,
SLC1A4, LOC400958, CEP68, ACTR2, PROCA1, KRT18P55, RAB1A, IFT20, TMEM97, MIR4723, VTN, SEBOX, VMA12, SARM1, PHF12, SEZ6, TASP1, GRXCR2, PRELID2, TRAF4, NEK8, SPRED2, SDF2, SUPT6H, SH3RF2,
PLAC8L1, TNFAIP1, POLDIP2, SLC46A1, OR4C13, SPAG5-AS1, SPAG5, RSKR, ALDOC, SLC13A2, BLTP2, LARS1, FGF5, MIR514A2, MIR514A3, UNC119, FOXN1, PIGS, PRDM8, MIR548Z, MIR548C, GNS, UBE3C, DNAJB6, TBK1,
OR4C12, DLG2, RASSF3, FOLH1, CFAP299, FAM120C, TRIM64C, PTPRG-AS1, TMPRSS15, FEZF2, PHF8, WNK3, TRIM49B, TRIM51G, CEP15, ENPP6, MIR192, MIR194-2, CHODL, LINC00698, FGD1, TSR2, CD109, GPHA2, PPP2R5B,
EHD1, ARL2, SPOCK3, GNL3L, LOC440040, SNX15, ARL2-SNX15, SAC3D1, MAJIN, BATF2, ATG2A, SEC23A, SLF1, TLL1, NAALADL1, RBMS3, GEMIN2, MIA2, LOC100288846, TRAPPC6B, PNN, FAU, MRPL49, TM7SF2, ZNHIT2,
ZFPL1, VPS51, CDCA5, CATSPERH, FAM218A, TRIM61, TMEM192, TRIM60, SYVN1, SMIM31, FBXO33, MSMO1, GK3, MIR578, SNTN, THOC7, C3orf49, LOC340017, LINC00639, RHOT1, APELA, SYNPR, FSCB, PRICKLE2-AS3, CLEC14A,
ATXN7, ANXA10, SSTR1, PSMD11, SYNPR-AS1, CAPN1, SPDYC, ADAMTS9, PSMD6-AS2, GASK1B, TKTL2, NPY5R, NPY1R, TMA16, MIR632, ZNF207, ANP32CP, PRICKLE2-AS2, KIAA0825, PRICKLE2-AS1, LINC00994, CDK5R1, DDX60, PSMD6, TMEM144,
GRIA2, C17orf75, SLC22A20P, RHBDL3, MEP1A, PRICKLE2, FNIP2, ADAMTS9-AS2, KLHL2, RELA, MIR4489, C4orf46, ETFDH, NAF1, CPE, ADGRF1, LRFN5, SIPA1, MIR4690, SPMIP2, MIR3688-2, MIR3688-1, PPID, MIR4503, RAPGEF2,
SLC25A21-AS1, SLC25A45, TIGD3, DPF2, PCNX3, CDC42EP2, MARCHF1, MAGI1-AS1, ADGRF5, RXFP1, SOX5, ANKRD30BP2, MUS81, CFL1, CTSW, EFEMP2, CCDC85B, FIBP, DNAJC1, FOSL1, SART1, KAT5, RNASEH2C, POLA2, FOXA1,
FRMD8, C11orf68, DRAP1, OVOL1, SNX32, TSGA10IP, ATAD5, NEAT1, MIPOL1, KBTBD8, PAX9, GBE1, MIR4272, MAP3K11, ZNRD2, ZNRD2-DT, FAM89B, AP5B1, OGFRL1, PTPRG, BCL10, LOC646626, SYDE2, C1orf52, BANF1,
CATSPER1, CST6, EIF1AD, LRIG1, CRLF3, MIR612, NKX2-8, NKX2-1, LINC00870, KCNK7, EHBP1L1, MLLT10, MIR30C2, SLC25A26, MAGI1, SUCLG2, SFTA3, MBIP, ROBO1, FAM27E5, MIR30A, SF3B2, GAL3ST3

Low copy number (309):
ANO3 ZNF365 MAVS PIR CCDC8 WDPCP TMEM117 PUS7L SCAF11 DBX2 NELL2 LINC00938 ARID2 PIR-FIGF ANO6 TWF1 IRAK4 ADAMTS20 PLEKHA8P1 RACGAP1P1 SERHL RRP7A PSTPIP1 FAM222B LINC01010
TMEM230 PCNA-AS1 PCNA LINC01433 MIR103A2 MIR103B2 ADRA1D PANK2 PROKR2 CENPB SPEF1 ADISSP GFRA4 ZNF343 SNORD119 SNRPB TGM6 NOP56 SNORD86 SNORD110 SNORD56 SNORA51 SNORD57 MIR1292 TMEM239
PCED1A C20orf141 CPXM1 SLC4A11 DDRGK1 FASTKD5 AVP UBOX5-AS1 UBOX5 OXT MRPS26 GNRH2 HSPA12B NDUFA13 CILP2 TSSK6 YJEFN3 PDYN LOC100289473 SIRPG FKBP1A SDCBP2 SDCBP2-AS1 FKBP1A-SDCBP2 NSFL1C
SIRPB2 RAD21L1 SIRPD TMEM74B FAM110A TCF15 SRXN1 SLC23A2 PRNP PRNT PRND RNF24 CHGB TRMT6 LOC643406 LRRN4 CRLS1 ADAM33 LZTS3 ITPA VPS16 DEFB126 DEFB125 GCNT1 ZNF317
LPAR2 GMIP PBX4 SIRPA SNPH PSMF1 C20orf202 FRG2B CSNK2A1 ZNF682 ZNF253 ATP13A1 ZNF101 LINC00663 ZNF506 SMOX LOC641367 ZNF100 TEX26 CDC25B AP5S1 YAF2 ZCRB1 DNAAF9 SHLD1
HAO1 BMP2 TMX4 MCM8 GPCPD1 SNAP25 LAMP5 ANKEF1 MIR4271 C3orf62 ATRN TGM3 SIGLEC1 IDH3B EBF4 TRIB3 NRSN2 RBCK1 DEFB129 DEFB128 DEFB132 ZCCHC3 C20orf96 TEAD4 TBC1D20
STK35 SLC52A3 ZNF93 ASAH2 ZNF493 ZNF43 PTPRD LINC00658 MKKS LOC339593 LOC442132 USP4 PTPRA SOX12 PRICKLE1 ALG10B C5orf15 PPHLN1 SCRT2 CDS2 LINC00664 ZNF90 ZNF708 ZNF430 IL13
MIR3936 SLC22A4 MIR3936HG RAD50 IL5 ZNF208 ZNF98 ZNF729 ZNF676 ZNF492 GOLGA2P9 GXYLT1 LYRM7 HINT1 JAG1 FERMT1 IL3 PDLIM4 P4HA2 TMC2 DEFB130A LOC100133267 FAM66D USP17L2 USP17L7
VDAC1 MIR1270 RASSF2 SEPTIN8 CCNI2 IL4 SHROOM1 SOWAHA LEAP2 UQCRQ GDF9 ZCCHC10 HSPA4 ZNF486 ZNF738 ZNF85 ZNF714 ZNF431 IRF1 ABCD2 REDIC1 SNAP25-AS1 ACSL6 CSF2 MED26
MIR1289-2 ANGPT4 PLCB4 KIF21A CARINH PAK5 RAPGEF6 ZNF626 DEFB127 KIF3A ZNF99 AFF4 SLC22A5 CPNE8 LRRK2 PEX5L CDC42SE2 RSPO4 SPRNP1 GATAD2A FNIP1 CNTN1 SLX4IP TBL1X SYCE1
ETS1 PRDM2 ACTN2 SYT14 FSTL4 RBM26 RBM26-AS1 POU4F1 DNAH7 MIR3665 COL24A1 CLSTN2 LINC00331 OBI1 PDZRN4 COMMD10 SLAIN1 PIEZO1 MIR20A MIR17HG MIR19A MIR18A MIR17 MIR19B1 MIR92A1
LINC00446 NDFIP2-AS1 SLITRK6 SLITRK1 LINC00379 LINC00410 ZNF257 GPC5-AS1 LINC00433 SLITRK5 MIR4500 SPRY2 NDFIP2 LINC00351 TMEM236 MIR511 MIR622 MIR4500HG LINC00353 RNU6-69P LINC00221 MRC1 RPL23AP7 LINC00559 ZNF429
MSRA LINC00654 EDNRB SDK1 PLCB1 ZNF14 SLC2A13 SFTPA2 LINC01310
